# Hypoxia response via HIF activation Homo sapiens P00030

Organism: Homo sapiens
Source: Enrichr library Panther 2016
Set type: genes taking part in a curated pathway
Resource: http://www.pantherdb.org/pathway/

Genes (24):
PIK3CD, EGLN3, PIK3CA, TXN, PTEN, MTOR, PIK3C2A, PIK3R3, PIK3R2, EGLN1, AKT2, ARNT, AKT1, PIK3R1, VHL, HIF1A, PIK3CB, EGLN2, PIK3CG, TXN2, PIK3C3, PIK3C2B, CREBBP, AKT3
